Organism: Homo sapiens
Source: Harmonizome dataset DisGeNET Gene-Disease Associations
Set type: disease
Association: gene-disease associations curated from genetic association studies
Measurement: genetic association by data aggregation from genome-wide association and other genetic association studies

Genes (22):
- CLN3 (CLN3 lysosomal/endosomal transmembrane protein, battenin)
- PPT1 (palmitoyl-protein thioesterase 1)
- CASP4 (caspase 4)
- TPP1 (tripeptidyl peptidase 1)
- CASP3 (caspase 3)
- SCP2 (sterol carrier protein 2)
- RPS6KB1 (ribosomal protein S6 kinase B1)
- ATP13A2 (ATPase cation transporting 13A2)
- NPHS1 (NPHS1 adhesion molecule, nephrin)
- STXBP1 (syntaxin binding protein 1)
- GAP43 (growth associated protein 43)
- VIM (vimentin)
- CLN6 (CLN6 transmembrane ER protein)
- CAPN3 (calpain 3)
- MYCL (MYCL proto-oncogene, bHLH transcription factor)
- DPYSL2 (dihydropyrimidinase like 2)
- PPP5C (protein phosphatase 5 catalytic subunit)
- PPT2 (palmitoyl-protein thioesterase 2)
- TAC1 (tachykinin precursor 1)
- SIRT1 (sirtuin 1)
- GFAP (glial fibrillary acidic protein)
- HRAS (HRas proto-oncogene, GTPase)

Gene list: Infantile Neuronal Ceroid Lipofuscinosis
Link: https://www.disgenet.org/browser/0/1/0/C0268281
